septin cytoskeleton (GO:0032156)
Danio rerio, FishEnrichr library GO Cellular Component 2018

Set type: genes annotated to a Gene Ontology cellular component

Genes (28):
- LOC100005038 (uncharacterized LOC100005038)
- LOC100331508 (uncharacterized LOC100331508)
- sept2
- septin10 (septin 10)
- septin12 (septin 12)
- septin15 (septin 15)
- septin3 (septin 3)
- septin4a (septin 4a)
- septin5a (septin 5a)
- septin5b (septin 5b)
- septin6 (septin 6)
- septin7a (septin 7a)
- septin7b (septin 7b)
- septin8a (septin 8a)
- septin8b (septin 8b)
- septin9a (septin 9a)
- septin9b (septin 9b)
- si:ch211-282j17
- si:ch211-285c6
- si:ch73-170d6
- si:dkey-187j14
- si:dkey-201l21
- zgc:162239 (zgc:162239)
- zgc:171695 (zgc:171695)
- zgc:172065 (zgc:172065)
- zgc:172075 (zgc:172075)
- zgc:195077 (zgc:195077)
- zgc:63587 (zgc:63587)
